# CBX3 (chromobox 3) (part 1 of 5)

Organism: Homo sapiens
Source: GTRD 20.06
Method: at least one ChIP-seq meta-cluster of the factor in the promoter, -1000 to +100 bp from the transcription start site

Bound genes (13252):
7SK, AAAS, AACS, AAGAB, AAK1, AAMDC, AAMP, AAR2, AARD, AARS2, AARSD1, AASDH, AASDHPPT, AATBC, AATF, ABCA10, ABCA11P, ABCA13, ABCA15P, ABCA17P, ABCA2, ABCA3, ABCA7, ABCA9, ABCB1,
ABCB10, ABCB4, ABCB9, ABCC1, ABCC10, ABCC13, ABCC3, ABCC4, ABCC5, ABCC5-AS1, ABCC8, ABCD1, ABCD3, ABCD4, ABCF2, ABCF3, ABCG1, ABHD13, ABHD14B, ABHD16A, ABHD17B, ABHD17C, ABHD18, ABHD2, ABHD5,
ABHD8, ABI1, ABI3BP, ABITRAM, ABL1, ABL2, ABLIM3, ABR, ABRAXAS2, ABT1, ABTB3, AC000035.1, AC000120.1, AC002470.1, AC002480.2, AC002480.4, AC003101.2, AC003986.1, AC003988.1, AC003991.1, AC004069.1, AC004080.1, AC004080.4, AC004160.2, AC004232.1,
AC004233.3, AC004461.2, AC004492.1, AC004494.1, AC004691.1, AC004702.1, AC004771.3, AC004803.1, AC004817.2, AC004832.4, AC004837.2, AC004839.2, AC004875.1, AC004895.1, AC004908.2, AC004917.1, AC005014.2, AC005229.4, AC005332.4, AC005342.1, AC005523.1, AC005537.1, AC005609.2, AC005609.4, AC005609.5,
AC005618.2, AC005746.2, AC005786.2, AC005828.3, AC005899.7, AC005899.8, AC005920.1, AC005920.2, AC005944.1, AC005972.1, AC005972.3, AC006026.3, AC006076.1, AC006116.6, AC006116.9, AC006159.2, AC006213.2, AC006270.1, AC006296.2, AC006441.1, AC006441.3, AC006504.7, AC006974.2, AC007029.1, AC007036.1,
AC007036.3, AC007250.1, AC007390.2, AC007405.3, AC007448.3, AC007491.1, AC007527.1, AC007529.2, AC007603.1, AC007620.2, AC007637.1, AC007656.1, AC007663.3, AC007679.1, AC007823.1, AC007881.3, AC007923.1, AC007950.2, AC007998.4, AC008040.5, AC008080.3, AC008083.4, AC008154.1, AC008278.1, AC008406.3,
AC008438.2, AC008443.3, AC008443.4, AC008572.1, AC008667.4, AC008686.1, AC008687.2, AC008735.1, AC008735.2, AC008736.2, AC008742.1, AC008753.2, AC008760.2, AC008763.1, AC008808.1, AC008875.1, AC008915.1, AC008957.2, AC009075.1, AC009087.1, AC009093.2, AC009126.1, AC009133.2, AC009133.4, AC009163.7,
AC009248.2, AC009292.2, AC009318.3, AC009403.2, AC009495.1, AC009509.2, AC009511.2, AC009522.1, AC009531.1, AC009720.1, AC009754.1, AC009812.3, AC009961.1, AC010145.1, AC010196.1, AC010198.1, AC010205.1, AC010319.4, AC010319.5, AC010327.5, AC010328.1, AC010333.3, AC010336.1, AC010401.1, AC010654.1,
AC010719.1, AC010761.1, AC010761.2, AC010761.5, AC010857.1, AC010913.1, AC010997.2, AC010997.3, AC010997.5, AC011352.1, AC011352.3, AC011374.1, AC011466.1, AC011473.2, AC011491.3, AC011511.3, AC011601.1, AC012073.1, AC012213.4, AC012254.1, AC012313.9, AC012339.1, AC012358.3, AC012368.1, AC012435.3,
AC012456.2, AC012485.1, AC012506.2, AC012615.1, AC012640.1, AC012640.3, AC013394.1, AC013546.1, AC013565.3, AC013640.1, AC013652.2, AC013714.1, AC015726.2, AC015849.3, AC015878.2, AC015912.1, AC015912.3, AC016257.1, AC016722.3, AC016737.1, AC016737.2, AC016738.1, AC016773.1, AC016885.2, AC017048.3,
AC017083.1, AC017104.3, AC018358.1, AC018359.1, AC018442.2, AC018495.1, AC018521.2, AC018521.3, AC018616.1, AC018653.3, AC018680.1, AC018695.2, AC018752.1, AC018761.2, AC018767.3, AC018926.1, AC018953.1, AC020659.2, AC020703.1, AC020743.3, AC021146.12, AC021188.1, AC021739.5, AC022001.2, AC022034.3,
AC022079.1, AC022098.4, AC022140.1, AC022146.2, AC022165.1, AC022196.1, AC022211.3, AC022306.2, AC022336.2, AC022400.4, AC022509.3, AC022509.4, AC022558.1, AC022706.1, AC022784.2, AC022784.3, AC023051.1, AC023128.1, AC023200.1, AC023347.1, AC023509.3, AC023510.2, AC023794.6, AC023830.2, AC023983.1,
AC024267.5, AC024563.1, AC024614.2, AC024651.2, AC024884.2, AC024909.1, AC025034.1, AC025038.1, AC025048.1, AC025165.5, AC025171.4, AC025257.1, AC025278.1, AC025283.2, AC025287.2, AC025437.1, AC025442.1, AC025465.4, AC025810.1, AC026108.1, AC026316.2, AC026320.1, AC026358.1, AC026391.1, AC026401.1,
AC026469.1, AC026471.5, AC026495.1, AC026691.1, AC026770.1, AC026785.3, AC026787.1, AC027088.2, AC027243.1, AC027243.2, AC027277.1, AC027307.1, AC027373.1, AC027449.1, AC027601.3, AC027644.3, AC034102.3, AC034223.1, AC034229.2, AC034229.3, AC034236.3, AC034238.3, AC036214.2, AC037450.1, AC044849.1,
AC046130.1, AC046158.2, AC046195.2, AC048341.2, AC051619.4, AC051619.6, AC051619.8, AC055758.1, AC055822.1, AC063948.1, AC064805.1, AC064807.3, AC067817.2, AC067930.1, AC068205.1, AC068205.2, AC068389.1, AC068389.2, AC068418.1, AC068533.3, AC068675.1, AC068724.1, AC068768.1, AC068790.5, AC068880.3,
AC068993.2, AC069023.1, AC069148.1, AC069213.1, AC069234.4, AC069280.1, AC069307.1, AC069444.1, AC073263.2, AC073314.1, AC073316.2, AC073321.1, AC073323.1, AC073333.1, AC073525.1, AC073896.4, AC073957.1, AC074032.1, AC074050.2, AC074099.1, AC074286.1, AC078795.3, AC078802.1, AC078846.1, AC078850.2,
AC078929.1, AC078962.1, AC079031.1, AC079305.1, AC079336.4, AC079414.3, AC079943.1, AC079949.1, AC079949.2, AC080013.4, AC080013.5, AC080129.1, AC082651.4, AC083843.2, AC083880.1, AC084018.1, AC084036.1, AC084082.1, AC084211.1, AC084346.1, AC084398.2, AC084782.1, AC084809.1, AC084864.1, AC087190.2,
AC087239.1, AC087241.4, AC087242.1, AC087277.1, AC087362.2, AC087439.1, AC087500.2, AC087521.1, AC087521.3, AC087620.1, AC087623.1, AC087623.2, AC087623.3, AC087664.1, AC087752.3, AC090109.1, AC090607.5, AC090618.1, AC090802.1, AC090970.2, AC091045.1, AC091212.1, AC091564.2, AC091564.6, AC091736.1,
AC091979.1, AC091987.1, AC092068.1, AC092117.1, AC092142.2, AC092171.4, AC092336.1, AC092376.2, AC092447.4, AC092535.4, AC092634.4, AC092720.1, AC092746.1, AC092802.3, AC092810.3, AC092818.1, AC092920.1, AC092941.1, AC092941.2, AC092966.1, AC093010.2, AC093152.1, AC093249.2, AC093277.1, AC093281.1,
AC093424.1, AC093496.1, AC093503.1, AC093512.1, AC093821.1, AC093904.1, AC093916.1, AC095057.2, AC096536.2, AC096586.1, AC096642.1, AC096920.1, AC097065.2, AC097358.2, AC097724.1, AC098934.4, AC099329.1, AC099329.2, AC099508.1, AC099521.1, AC100781.1, AC100782.1, AC100793.2, AC100827.3, AC100830.2,
AC100835.1, AC103702.1, AC103724.3, AC103739.1, AC103796.1, AC103808.6, AC103925.1, AC103952.1, AC104002.3, AC104012.1, AC104051.1, AC104123.1, AC104151.1, AC104187.1, AC104389.2, AC104461.1, AC104640.1, AC104653.2, AC104662.2, AC104794.2, AC104794.3, AC104825.1, AC104984.1, AC105105.3, AC105137.2,
AC105275.2, AC105345.1, AC106028.2, AC106037.3, AC107294.1, AC107294.3, AC107375.1, AC108099.1, AC108102.1, AC108134.2, AC108134.3, AC108448.1, AC108488.1, AC108747.1, AC108868.2, AC109471.1, AC110058.1, AC110603.1, AC112907.3, AC113192.3, AC113391.2, AC114316.1, AC114489.1, AC114730.1, AC114803.1,
AC114956.1, AC115618.1, AC116021.1, AC116312.1, AC116337.3, AC116366.1, AC116913.1, AC117500.3, AC118344.1, AC118553.1, AC118754.2, AC119427.1, AC120024.1, AC120053.1, AC121338.2, AC121761.2, AC123595.2, AC123912.1, AC123912.2, AC124312.3, AC124319.1, AC125603.1, AC125613.1, AC126175.2, AC126177.8,
AC126696.1, AC126773.3, AC127024.2, AC127522.1, AC128707.1, AC128709.1, AC129510.1, AC130456.1, AC131211.1, AC131212.1, AC131235.3, AC131274.4, AC131902.1, AC131934.1, AC132825.2, AC133106.1, AC133550.3, AC134043.2, AC134682.1, AC135012.2, AC135048.3, AC135050.5, AC135178.4, AC135457.1, AC135782.3,
AC136188.1, AC136475.9, AC137590.2, AC137630.3, AC138123.1, AC138466.1, AC138761.1, AC139149.1, AC139493.2, AC139530.1, AC139768.1, AC139887.3, AC142472.1, AC144836.1, AC145285.3, AC147067.2, AC148477.2, AC211433.2, AC233266.2, AC233701.1, AC233992.1, AC233992.3, AC242426.2, AC242426.3, AC243585.2,
AC243773.2, AC243960.1, AC243967.3, AC244517.1, AC245014.3, AC245427.1, AC247036.1, AC253576.2, AC254629.1, ACAA2, ACACA, ACACB, ACAD10, ACAD8, ACAD9, ACAP2, ACAP3, ACAT1, ACBD4, ACBD5, ACCS, ACE, ACER2, ACHE, ACIN1,
ACKR2, ACLY, ACMSD, ACOT13, ACOT2, ACOT6, ACOT7, ACOT8, ACOT9, ACOX1, ACOX2, ACOX3, ACP1, ACP2, ACP5, ACRV1, ACSF2, ACSF3, ACSL1, ACSL4, ACSL6, ACSM1, ACSM3, ACSS1, ACSS3,
ACTA2, ACTB, ACTG1, ACTL6A, ACTL6B, ACTL8, ACTMAP, ACTN2, ACTN3, ACTR1AP1, ACTR2, ACTR3-AS1, ACTR3B, ACTR3C, ACTR5, ACTR6, ACTRT3, ACVR1, ACVR1C, ACVR2B, ACVRL1, ACY1, ACYP1, ACYP2, ADA2,
ADAD2, ADAM10, ADAM11, ADAM15, ADAM20, ADAM29, ADAM32, ADAM9, ADAMTS1, ADAMTS10, ADAMTS14, ADAMTS17, ADAMTS3, ADAMTS6, ADAMTS7P1, ADAMTS7P4, ADAMTS9, ADAMTS9-AS1, ADAMTSL4, ADAMTSL5, ADAP1, ADAP2, ADAR, ADARB2, ADAT1,
ADAT2, ADAT3, ADCK5, ADCY10P1, ADCY4, ADCY6, ADCY7, ADCY8, ADCY9, ADD1, ADD2, ADD3, ADGRB2, ADGRB3, ADGRD1, ADGRE3, ADGRE5, ADGRF3, ADGRF5P1, ADGRG1, ADGRG7, ADGRL1, ADGRV1, ADH1A, ADH4,
ADH5, ADH6, ADI1P3, ADIPOR1, ADIPOR2, ADK, ADNP, ADNP2, ADO, ADORA1, ADORA2A-AS1, ADORA3, ADPGK, ADPGK-AS1, ADPRHL1, ADPRS, ADRA1A, ADRM1, ADSL, ADSS1, ADTRP, AEBP2, AEN, AF001548.1, AF111167.1,
AF121898.1, AF124730.1, AF127936.1, AF130359.1, AF181450.1, AF230666.2, AF233439.2, AF241728.1, AFAP1L2, AFF1, AFF3, AFF4, AFF4-DT, AFG1L, AFG2A, AFG2B, AFG3L1P, AFM, AFMID, AFTPH, AGAP1, AGAP2, AGAP2-AS1, AGAP3, AGBL2,
AGBL5, AGBL5-AS1, AGFG1, AGFG2, AGGF1, AGGF1P8, AGK, AGK-DT, AGL, AGMO, AGO1, AGO3, AGPAT3, AGPAT4, AGPS, AGPS-DT, AGRN, AHCTF1, AHCY, AHCYL1, AHCYL2, AHCYP2, AHI1, AHI1-DT, AHNAK,
AHRR, AHSA2P, AHSG, AIDA, AIDAP2, AIF1L, AIFM1, AIFM2, AIFM3, AIG1, AIM2, AIMP1, AIRIM, AJ009632.2, AJUBA, AK2, AK3, AK4, AK5, AKAP1, AKAP1-DT, AKAP10, AKAP11, AKAP13, AKAP17A,
AKAP19, AKAP2, AKAP4, AKAP5, AKAP6, AKAP7, AKAP8L, AKNAD1, AKR1A1, AKR1B1, AKR1C2, AKR1C3, AKR1C7P, AKR1C8, AKR1D1, AKR1E2, AKR7A2, AKT2, AL008626.1, AL008718.2, AL009050.1, AL020996.1, AL020997.2, AL021878.2, AL022100.2,
AL022157.1, AL023803.3, AL023806.1, AL031056.2, AL031118.1, AL031123.2, AL031275.1, AL031600.2, AL031665.2, AL031985.3, AL033504.1, AL033528.2, AL034428.1, AL034548.1, AL035427.1, AL049612.1, AL049835.1, AL049870.3, AL050327.1, AL080317.1, AL109807.1, AL109811.4, AL109914.1, AL109945.1, AL117339.4,
AL118522.1, AL118558.3, AL121612.1, AL121748.1, AL121790.1, AL121890.5, AL121906.2, AL121928.1, AL121985.1, AL122017.1, AL132657.2, AL132796.2, AL132801.1, AL133346.1, AL133372.2, AL133467.2, AL133551.1, AL135787.1, AL136038.2, AL136090.1, AL136141.1, AL136164.1, AL136234.1, AL136361.1, AL137009.1,
AL137802.2, AL137856.1, AL138767.1, AL138831.1, AL138831.2, AL138900.1, AL138963.4, AL139035.1, AL139099.1, AL139193.1, AL139286.2, AL139412.1, AL157392.3, AL157392.4, AL157394.1, AL157396.1, AL157938.2, AL158151.3, AL158151.4, AL158152.2, AL158801.3, AL158832.1, AL158847.1, AL160286.2, AL160291.1,
AL160313.1, AL160313.2, AL160408.3, AL161640.1, AL161756.1, AL161772.1, AL161785.2, AL161785.3, AL161937.1, AL162171.1, AL162258.2, AL162311.1, AL162424.1, AL162595.2, AL162724.1, AL163051.2, AL163953.1, AL352977.2, AL353150.1, AL353593.1, AL353651.2, AL353708.1, AL353708.3, AL353732.1, AL353771.1,
AL353801.2, AL354811.1, AL354892.1, AL354949.1, AL354979.1, AL355306.2, AL355472.2, AL355482.1, AL355490.2, AL355870.1, AL356019.1, AL356108.1, AL356130.2, AL356364.1, AL356481.3, AL356580.1, AL356740.3, AL357033.3, AL357127.1, AL357833.1, AL358176.4, AL358472.4, AL358933.1, AL358972.1, AL359636.1,
AL359921.1, AL360012.1, AL360270.3, AL365181.3, AL365184.1, AL365356.4, AL365436.2, AL390066.1, AL390728.6, AL390778.1, AL390860.1, AL391095.1, AL391262.1, AL391869.1, AL392046.1, AL392086.1, AL392172.1, AL392183.1, AL445190.1, AL445228.1, AL445288.1, AL445645.1, AL449266.1, AL450327.1, AL450426.1,
AL450990.1, AL451047.1, AL451085.1, AL451137.2, AL451164.1, AL499627.1, AL512303.1, AL512380.2, AL512488.1, AL512506.1, AL512649.2, AL512652.1, AL513122.2, AL513314.1, AL513323.1, AL513412.1, AL513542.1, AL583810.3, AL583839.1, AL583859.1, AL589765.1, AL589765.6, AL589923.1, AL589935.1, AL590408.1,
AL590483.2, AL590648.2, AL590723.1, AL590787.1, AL590867.1, AL592295.4, AL592301.1, AL592402.1, AL592464.2, AL596094.1, AL596442.2, AL606537.1, AL627171.1, AL645924.1, AL645939.4, AL662791.1, AL662844.3, AL672277.1, AL683813.1, AL691403.2, AL691515.2, AL731575.1, AL807757.1, ALAD, ALCAM,
ALDH16A1, ALDH18A1, ALDH1A2, ALDH1L1, ALDH3A2, ALDH3B1, ALDH3B2, ALDH4A1, ALDH5A1, ALDH7A1, ALDH9A1, ALDOA, ALDOB, ALG1, ALG10, ALG10B, ALG13, ALG14, ALG1L1P, ALG1L2, ALG1L5P, ALG3, ALG5, ALG6, ALG8,
ALKBH2, ALKBH3, ALKBH3-AS1, ALKBH4, ALKBH8, ALMS1, ALOX12B, ALOX5, ALPK2, ALPL, ALX3, ALYREF, AMBP, AMBRA1, AMD1, AMDHD1, AMN1, AMN1-AS1, AMOTL2, AMPD2, AMPD3, AMZ2, AMZ2P1, ANAPC1, ANAPC11,
ANAPC13, ANAPC15, ANAPC2, ANAPC4, ANAPC5, ANG, ANGEL1, ANGPTL3, ANGPTL6, ANK1, ANK2, ANK3, ANKDD1A, ANKEF1, ANKFN1, ANKHD1, ANKIB1, ANKLE2, ANKMY1, ANKMY2, ANKRD10, ANKRD11, ANKRD11-AS2, ANKRD13A, ANKRD13C,
ANKRD13D, ANKRD16, ANKRD17, ANKRD17-DT, ANKRD18B, ANKRD20A11P, ANKRD22, ANKRD24, ANKRD27, ANKRD28, ANKRD30B, ANKRD31, ANKRD33, ANKRD34A, ANKRD36, ANKRD36B, ANKRD37, ANKRD40, ANKRD40CL, ANKRD42, ANKRD42-DT, ANKRD45, ANKRD46, ANKRD49, ANKRD50,
ANKRD54, ANKRD55, ANKRD55-AS1, ANKRD61, ANKRD62P1, ANKRD63, ANKS6, ANKUB1, ANKZF1, ANLN, ANO10, ANO3, ANO7, ANO8, ANP32A, ANP32B, ANP32E, ANPEP, ANTKMT, ANTXR2, ANXA13, ANXA2, ANXA2R, ANXA2R-AS1, ANXA4,
ANXA5, ANXA6, ANXA7, AOAH, AOC4P, AOPEP, AOX1, AP000233.2, AP000255.1, AP000474.1, AP000547.3, AP000755.2, AP000757.2, AP000766.1, AP000769.2, AP000842.1, AP000864.1, AP000879.2, AP000892.1, AP000911.1, AP000936.1, AP000941.1, AP000959.1, AP000997.2, AP001007.3,
AP001033.2, AP001062.2, AP001085.1, AP001099.1, AP001107.3, AP001107.5, AP001116.1, AP001157.1, AP001160.3, AP001178.1, AP001180.2, AP001267.1, AP001267.4, AP001363.2, AP001432.1, AP001437.1, AP001442.1, AP001453.2, AP001469.3, AP001595.1, AP001596.2, AP001615.1, AP001775.2, AP001880.2, AP001893.3,
AP001922.6, AP001972.4, AP002428.1, AP002433.1, AP002478.2, AP003027.1, AP003059.1, AP003059.2, AP003068.3, AP003086.2, AP003117.1, AP003119.1, AP003181.1, AP003392.4, AP003465.2, AP003469.3, AP003498.1, AP003500.1, AP003555.1, AP003692.1, AP003717.1, AP003774.1, AP003785.1, AP004609.1, AP004609.3,
AP005262.2, AP005273.1, AP005432.1, AP005901.2, AP006545.1, AP1G1, AP1M1, AP1M2, AP1S1, AP1S3, AP2A1, AP2A2, AP2B1, AP2M1, AP2S1, AP3B1, AP3B2, AP3M1, AP3M2, AP3S1, AP3S2, AP4E1, AP4M1, AP4S1, AP5S1,
APAF1, APBA2, APBA3, APBB2, APBB3, APC, APEH, APH1B, API5, APIP, APLP1, APLP2, APMAP, APOA2, APOA5, APOBR, APOC1, APOD, APOE, APOLD1, APOO, APOOL, APP, APPL2, AQP10,
AQP4, AQP4-AS1, AQP8, AQP9, AQR, ARAF, ARAP1, ARAP2, ARB2A, AREG, AREL1, ARF1, ARF5, ARF6, ARFGAP2, ARFGAP3, ARFRP1, ARHGAP1, ARHGAP17, ARHGAP18, ARHGAP19, ARHGAP20, ARHGAP22, ARHGAP24, ARHGAP26,
ARHGAP27, ARHGAP28, ARHGAP30, ARHGAP31-AS1, ARHGAP32, ARHGAP4, ARHGAP40, ARHGAP42, ARHGAP45, ARHGAP8, ARHGAP9, ARHGEF1, ARHGEF10, ARHGEF12, ARHGEF19, ARHGEF19-AS1, ARHGEF2, ARHGEF2-AS1, ARHGEF26, ARHGEF26-AS1, ARHGEF33, ARHGEF37, ARHGEF39, ARHGEF6, ARHGEF7,
ARID1A, ARID1B, ARID2, ARID3A, ARID3B, ARID4A, ARID4B, ARID5A, ARID5B, ARIH1, ARIH2, ARL1, ARL14EP, ARL14EPL, ARL16, ARL2, ARL3, ARL4A, ARL4D, ARL5A, ARL5B, ARL5C, ARL6IP1, ARL6IP4, ARL6IP5,
ARL6IP6, ARL8B, ARLNC1, ARMC1, ARMC10, ARMC3, ARMC5, ARMC6, ARMC7, ARMCX5, ARMCX5-GPRASP2, ARMH3, ARMH4, ARNT, ARNT2, ARNT2-DT, ARPC1A, ARPC2, ARPC3, ARPC5, ARPP19, ARPP21, ARRB2, ARRDC1, ARRDC2,
ARRDC3, ARRDC3-AS1, ARRDC4, ARSB, ARSD-AS1, ARSG, ARSK, ART1, ART3, ART5, ARV1, ARVCF, ARX, ASAH1, ASAH2B, ASAP1, ASAP2, ASAP3, ASB11, ASB13, ASB15-AS1, ASB6, ASB8, ASCC2, ASCC3,
ASF1A, ASGR1, ASH1L, ASH2L, ASIC1, ASIC4, ASMER1, ASPA, ASPH, ASPM, ASS1, ASS1P9, ASTE1, ASTILCS, ASTN1, ASTN2, ASXL1, ASXL2, ATAD2, ATAD2B, ATAD5, ATCAY, ATE1, ATF2, ATF3,
ATF5, ATF6, ATF6-DT, ATF7, ATF7-NPFF, ATF7IP, ATF7IP2, ATG10, ATG12, ATG14, ATG16L1, ATG16L2, ATG2B, ATG3, ATG4B, ATG4C, ATG4D, ATG5, ATG7, ATG9A, ATIC, ATL1, ATL2, ATL3, ATM,
ATMIN, ATN1, ATP10A, ATP10D, ATP11A, ATP11B, ATP13A1, ATP13A3, ATP13A4, ATP13A5, ATP1A1, ATP1A3, ATP1B3, ATP23, ATP2A1-AS1, ATP2A2, ATP2B1, ATP2B4, ATP2C1, ATP2C2, ATP2C2-AS1, ATP5F1A, ATP5F1D, ATP5F1E, ATP5MC1,
ATP5MC2, ATP5MC3, ATP5ME, ATP5MF, ATP5MF-PTCD1, ATP5MFP1, ATP5MJ, ATP5MK, ATP5PF, ATP5PO, ATP6V0A1, ATP6V0A4, ATP6V0B, ATP6V0D1, ATP6V0D1-DT, ATP6V0E1, ATP6V0E2, ATP6V0E2-AS1, ATP6V1A, ATP6V1B1-AS1, ATP6V1C1, ATP6V1D, ATP6V1FP1, ATP6V1G1, ATP6V1G2,
ATP6V1G2-DDX39B, ATP6V1H, ATP7A, ATP7B, ATP8B1-AS1, ATP8B2, ATP8B3, ATP8B4, ATP8B4-AS1, ATP9B, ATR, ATRAID, ATRNL1, ATXN1, ATXN10, ATXN1L, ATXN2, ATXN2L, ATXN3, ATXN7L1, ATXN7L3, ATXN7L3-AS1, ATXN7L3B, AUNIP, AUP1,
AURKA, AURKAIP1, AUTS2, AXDND1, AXIN2, AXL, AZIN1, B3GALNT1, B3GALNT2, B3GALT4, B3GALT9, B3GAT3, B3GNT2, B3GNT3, B3GNT4, B3GNT5, B3GNTL1P1, B4GALNT1, B4GALNT3, B4GALT1, B4GALT3, B4GALT5, B4GALT7, B4GAT1, B4GAT1-DT,
B9D1, B9D2, BACC1, BACH1-IT1, BACH2, BAG1, BAG4, BAHCC1, BAIAP2, BAIAP2L2, BANF1, BANK1, BANP, BARHL1, BATF3, BAX, BAZ1A, BAZ1B, BAZ2A, BAZ2B, BBC3, BBIP1, BBLN, BBOX1, BBS1,
BBS10, BBS4, BBS5, BCAN, BCAN-AS2, BCAP29, BCAP31, BCAR1, BCAR3, BCAS1, BCAS2, BCAS3, BCAT1, BCAT2, BCKDHB, BCKDK, BCL2L11, BCL2L13, BCL2L15, BCL6B, BCL7A, BCL7B, BCL7C, BCL9, BCL9L,
BCOR, BCR, BCRP2, BCRP4, BCRP8, BCS1L, BCYRN1, BDH1, BDH2, BDNF, BDP1, BECN1, BEGAIN, BEND6, BEND7, BET1, BHLHE40, BHLHE40-AS1, BHMT, BHMT2, BICD1, BICD1P1, BICD2, BICDL1, BICDL2,
BIN1, BIN3, BIRC5, BIVM, BKGD, BLID, BLM, BLMH, BLOC1S2, BLOC1S5, BLOC1S5-TXNDC5, BLTP1, BLTP2, BLTP3B, BLTP3B-DT, BLZF1, BMAL1, BMERB1, BMF, BMI1, BMP4, BMP6, BMPR1B, BMS1, BMS1P4,
BMS1P4-AGAP5, BNIP1, BNIP2, BNIP3P25, BNIP3P40, BNIP3P8, BOD1L1, BOLA1, BOLA2P2, BOLL, BOP1, BORA, BORCS5, BORCS7, BORCS8, BPGM, BPHL, BPIFB4, BPNT1, BPNT2, BPTF, BRAF, BRAP, BRCA1, BRCC3,
BRD10, BRD2, BRD4, BRD8, BRD9, BRD9P1, BRD9P2, BRF1, BRF2, BRI3, BRI3BP, BRINP3, BRIP1, BRK1, BRME1, BRMS1, BROX, BRPF1, BRWD1, BRWD3, BSDC1, BSG, BTBD10, BTBD2, BTBD7,
BTD, BTF3L4, BTG1, BTG2, BTG2-DT, BTK, BTN2A3P, BTNL12P, BTNL9, BTRC, BUB1, BUB1B, BUB3, BUD13, BUD13-DT, BX284668.6, BX323046.1, BZW1, BZW1-AS1, BZW2, C10orf88, C10orf90, C10orf95-AS1, C11orf52, C11orf65,
C11orf68, C11orf71, C11orf96, C11orf98, C12orf43, C12orf57, C12orf60, C12orf75-AS1, C12orf76, C14orf132, C14orf93, C15orf40, C15orf61, C16orf46-AS1, C16orf95, C16orf95-DT, C17orf100, C17orf58, C17orf75, C19orf25, C19orf38, C19orf47, C19orf53, C19orf73, C1D,
C1GALT1, C1GALT1C1, C1orf105, C1orf159, C1orf167, C1orf167-AS1, C1orf174, C1orf198, C1orf216, C1orf220, C1orf35, C1orf52, C1orf74, C1orf87, C1QBP, C1QL1, C1QTNF1, C1QTNF6, C1RL, C2, C20orf204, C22orf39, C2CD2, C2CD2L, C2CD3,
C2CD4D, C2CD5, C2orf42, C2orf76, C3AR1, C3orf18, C3orf52, C3orf70, C3orf80, C3orf85, C4orf17, C4orf33, C4orf36, C4orf46, C4orf51, C5, C5AR1, C5AR2, C5orf15, C5orf22, C5orf24, C5orf34, C5orf47, C5orf58, C5orf63,
C6orf136, C6orf47, C6orf62, C6orf89, C7, C7orf25, C8G, C8orf17, C8orf33, C8orf34, C8orf58, C8orf88, C9, C9orf152, C9orf163, C9orf40, C9orf43, C9orf85, CA5BP1, CA8, CAB39, CAB39L, CABIN1, CABLES2, CABP1,
CABP1-DT, CACNA1A, CACNA1E, CACNA1H, CACNA2D4, CACNB1, CACNB2, CACNB3, CACNB4, CACNG5, CACNG6, CACTIN, CACYBP, CADM1, CADM2, CADM4, CADPS, CAGE1, CALB1, CALCOCO1, CALCOCO2, CALCRL, CALHM5, CALHM6, CALM1,
CALM2, CALM3, CALML5, CALR, CALR3, CAMK1, CAMK1D, CAMK2B, CAMK2G, CAMKK1, CAMKK2, CAMKMT, CAMKV, CAMSAP1, CAMSAP2, CAMTA1, CAMTA2, CAND1, CAND2, CANT1, CANX, CAP1P2, CAPG, CAPN1, CAPN1-AS1,
CAPN12, CAPN2, CAPN7, CAPN8, CAPNS1, CAPRIN1, CAPRIN2, CAPS2, CAPSL, CAPZA1, CAPZA2, CAPZB, CARD10, CARD11, CARD18, CARD19, CARD8, CARD8-AS1, CARD9, CARM1, CARMIL2, CARNMT1, CARS1, CARS2, CASC11,
CASC17, CASC2, CASC23, CASC3, CASKIN2, CASP10, CASP2, CASP4LP, CASP8, CASR, CASS4, CAST, CASTOR1, CASTOR3P, CASZ1, CAT, CATIP, CATIP-AS1, CATSPER2P1, CATSPER3, CATSPERD, CATSPERE, CATSPERG, CAV2, CAV2-DT,
CBFA2T2, CBFB, CBLB, CBLN3, CBR1, CBR3-AS1, CBX2, CBX3, CBX4, CC2D1A, CC2D1B, CC2D2B, CCAR1, CCAR2, CCAT2, CCBE1, CCDC102B, CCDC106, CCDC107, CCDC110, CCDC112, CCDC117, CCDC122, CCDC124, CCDC125,
CCDC126, CCDC13, CCDC137, CCDC137P1, CCDC138, CCDC14, CCDC144CP, CCDC146, CCDC148, CCDC149, CCDC15, CCDC150, CCDC152, CCDC157, CCDC159, CCDC162P, CCDC171, CCDC172, CCDC174, CCDC18, CCDC180, CCDC183, CCDC186, CCDC187, CCDC191,
CCDC192, CCDC194, CCDC196, CCDC200, CCDC22, CCDC24, CCDC25, CCDC28B, CCDC32, CCDC34, CCDC38, CCDC39-AS1, CCDC43, CCDC57, CCDC59, CCDC6, CCDC68, CCDC69, CCDC71, CCDC71L, CCDC74BP1, CCDC8, CCDC82, CCDC83, CCDC85A,
CCDC85C, CCDC86, CCDC88A, CCDC88B, CCDC88C, CCDC88C-DT, CCDC90B, CCDC91, CCDC92B, CCDC97, CCDC9B, CCER1, CCK, CCKBR, CCL15, CCL24, CCL26, CCL27, CCL28, CCL3-AS1, CCL7, CCM2, CCN1, CCN5, CCNA2,
CCNB1, CCNB1IP1, CCNC, CCND1, CCND2, CCND3, CCND3P2, CCNDBP1, CCNE2, CCNF, CCNG1, CCNG2, CCNH, CCNJ, CCNJL, CCNL1, CCNO, CCNT1, CCNT2, CCNY, CCNYL1, CCNYL2, CCP110, CCPG1, CCR10,
CCR12P, CCR2, CCR5, CCR5AS, CCRL2, CCS, CCSAP, CCSER2, CCT2, CCT3, CCT4, CCT6A, CCT6B, CCT6P1, CCT6P2, CCT6P3, CCT7, CCT8, CCZ1B, CCZ1P1, CD101-AS1, CD163L1, CD164, CD19, CD1A,
CD1C, CD200R1, CD209, CD24, CD274, CD276, CD2BP2, CD300E, CD300LD-AS1, CD300LG, CD320, CD33, CD34, CD36, CD37, CD3D, CD46, CD46P1, CD47, CD55, CD59, CD84, CD8A, CD99, CDA,
CDAN1, CDC123, CDC14A, CDC14B, CDC16, CDC20, CDC20B, CDC23, CDC25B, CDC25C, CDC26, CDC27, CDC42, CDC42BPA, CDC42BPG, CDC42EP3, CDC42EP4, CDC42SE1, CDC42SE2, CDC45, CDC50A, CDC5L, CDC6, CDC73, CDCA4,
CDCA4P1, CDCA5, CDCA7L, CDCA8, CDH1, CDH10, CDH11, CDH13, CDH15, CDH17, CDH18, CDH20, CDH23, CDH24, CDH26, CDH6, CDH8, CDHR1, CDHR4, CDIN1, CDIP1, CDIPT, CDIPTOSP, CDK1, CDK10,
CDK11A, CDK12, CDK13, CDK17, CDK18, CDK2, CDK2AP2, CDK4, CDK5, CDK5R1, CDK5RAP1, CDK5RAP2, CDK5RAP3, CDK6, CDK6-AS1, CDK9, CDKAL1, CDKL1, CDKL3, CDKL4, CDKN1A, CDKN1B, CDKN1C, CDKN2A, CDKN2C,
CDKN3, CDNF, CDON, CDRT4, CDT1, CDV3, CDYL, CDYL-AS1, CEACAM1, CEACAM19, CEACAM21, CEBPB-AS1, CEBPG, CEBPZ, CEBPZOS, CELF1, CELF2-AS2, CELF3, CELF4, CELF5, CELF6, CELSR3, CEMP1, CENATAC, CENPBD1P,
CENPC, CENPE, CENPF, CENPM, CENPN, CENPP, CENPS, CENPS-CORT, CENPT, CENPU, CENPUP2, CENPV, CENPW, CEP104, CEP112, CEP120, CEP126, CEP128, CEP131, CEP15, CEP164, CEP170, CEP19, CEP192P1, CEP20,
CEP250, CEP290, CEP295, CEP350, CEP43, CEP44, CEP57, CEP63, CEP70, CEP72, CEP85, CEP85L, CEP89, CEP95, CEP97, CERCAM, CERS2, CERS4, CERS5, CERS6, CERT1, CES2, CES3, CETN1, CETN3,
CETN3-AS1, CFAP100, CFAP157, CFAP161, CFAP20, CFAP206, CFAP20DC, CFAP221, CFAP251, CFAP263, CFAP298, CFAP298-TCP10L, CFAP299, CFAP410, CFAP418, CFAP418-AS1, CFAP46, CFAP57, CFAP58, CFAP58-DT, CFAP61, CFAP65, CFAP68, CFAP69, CFAP70,
CFAP73, CFAP90, CFAP91, CFAP96, CFB, CFDP1, CFL1, CFLAR, CFLAR-AS1, CFTR, CFTR-AS1, CGB1, CGB2, CGN, CGRRF1, CHAF1A, CHAT, CHCHD2, CHCHD2P1, CHCHD3, CHCHD4, CHCHD7, CHCT1, CHD1, CHD1L,
CHD2, CHD5, CHD6, CHD7, CHD9, CHEK1, CHEK2, CHEK2P2, CHFR, CHI3L2, CHILL1, CHIT1, CHKA, CHLSN, CHML, CHMP3, CHMP4B, CHMP4C, CHMP5, CHMP6, CHMP7, CHN1, CHN2, CHODL, CHP1,
CHPF, CHPT1, CHRD, CHRM1-AS1, CHRM2, CHRM3, CHRM3-AS2, CHRNA10, CHRNA9, CHRNB4, CHROMR, CHST11, CHST12, CHST15, CHST7, CHSY1, CHTF18, CHTOP, CHUK, CIAO1, CIAO2B, CIAO3, CIAPIN1, CIART, CIB4,
CIBAR1-DT, CIBAR2, CIC, CICP12, CIDECP1, CILP, CILP2, CIMAP1C, CIMIP5, CIMIP6, CIPC, CIR1P2, CIRBP, CIROZ, CISD1, CISD2, CISD3, CISH, CIT, CITED1, CITED4, CIZ1, CKAP2L, CKAP5, CKB,
CKLF, CKLF-CMTM1, CKS1B, CLASP2, CLCC1, CLCN1, CLCN2, CLCN3, CLCN7, CLCNKB, CLDN10, CLDN17, CLDN25, CLDN4, CLDND1, CLDND1-AS1, CLEC16A, CLEC2D, CLEC3B, CLEC4F, CLEC4M, CLEC4OP, CLGN, CLHC1, CLIC1,
CLIC2, CLIC4, CLINT1, CLIP1, CLIP2, CLK2, CLK3, CLK4, CLMN, CLMP, CLN3, CLN5, CLN6, CLN8, CLNK, CLNS1A, CLOCK, CLP1, CLPB, CLPP, CLPSL2, CLPTM1, CLPTM1L, CLSPN, CLSTN1,
CLSTN3, CLTA, CLTB, CLTC, CLTCL1, CLU, CLUH, CLUHP3, CLUL1, CLVS1, CLXN, CMBL, CMC1, CMC2, CMC4, CMPK1, CMPK2, CMTM3, CMTM4, CMTM6, CMTM7, CMTR1, CMTR2, CNBD2, CNDP1,
CNDP2, CNEP1R1, CNGA1, CNGB1, CNIH2, CNIH3, CNIH4, CNKSR3, CNN1, CNNM1, CNNM2, CNNM3, CNOT1, CNOT11, CNOT2, CNOT4, CNOT4P1, CNOT6, CNOT9, CNP, CNPPD1, CNPY2, CNPY4, CNST, CNTD1,
CNTN1, CNTN4, CNTN5, CNTNAP1, CNTNAP2, CNTNAP3, CNTRL, COA1, COA3, COA6, COA6-AS1, COA7, COASY, COG1, COG2, COG3, COG4, COG8, COIL, COL12A1, COL16A1, COL17A1, COL19A1, COL1A1, COL20A1,
COL21A1, COL22A1, COL26A1, COL27A1, COL28A1, COL4A2, COL4A3, COL6A3, COL6A4P1, COL9A1, COL9A2, COL9A3, COLEC11, COLGALT1, COMMD10, COMMD2, COMMD3, COMMD4, COMMD5, COMMD6, COMMD8, COMMD9, COMT, COMTD1, COP1,
COP1P1, COPA, COPB2, COPB2-DT, COPS2, COPS4, COPS5, COPS5P2, COPS6, COPS7A, COPS7B, COPS8, COPS8-DT, COPS9, COPZ1, COQ10A, COQ10B, COQ3, COQ5, COQ6, COQ7, COQ8A, COQ9, CORO1A, CORO1C,
CORO6, CORO7, CORO7-PAM16, COSMOC, COTL1, COX14, COX15, COX16, COX17, COX18, COX19, COX20, COX4I2, COX5B, COX5BP8, COX6A1, COX6B1P6, COX6CP5, COX7A2, COX7B, COX8A, COXFA4, COXFA4L2, COXFA4L3, CP,
CPA3, CPB1, CPB2-AS1, CPEB1, CPEB1-AS1, CPEB2, CPEB2-DT, CPEB3, CPEB4, CPED1, CPLANE1, CPLX2, CPM, CPN2, CPNE3, CPNE4, CPNE5, CPNE7, CPNE8, CPOX, CPQ, CPS1, CPSF1, CPSF4, CPSF6,
CPT1A, CPT1C, CPVL, CPVL-AS2, CR1L, CR2, CR848007.1, CRACDL, CRACR2B, CRADD, CRAMP1, CRB1, CRB2, CRBN, CRCP, CREB3L1, CREB3L4, CREB5, CREBBP, CREBL2, CREBRF, CREBZF, CRELD1, CREM, CRHR1,
CRIP1, CRIP2, CRIP3, CRIPT, CRK, CRKL, CRLF3, CROCCP2, CROT, CRP, CRPPA, CRPPA-AS1, CRTC1, CRTC2, CRTC3, CRTC3-AS1, CRX, CRY1, CRY2, CRYAB, CRYBB1, CRYBG2, CRYL1, CRYM, CRYZ,
CRYZL1, CRYZL2P, CRYZL2P-SEC16B, CS, CSAG1, CSAG4, CSDE1, CSE1L, CSE1L-DT, CSF1R, CSF3R, CSGALNACT1, CSHL1, CSK, CSKMT, CSMD1, CSMD3, CSNK1A1, CSNK1A1L, CSNK1D, CSNK1E, CSNK1G1, CSNK1G2, CSNK2A1, CSNK2B,
CSPP1, CSRNP1, CSRNP2, CSRP1, CSRP1-AS1, CST3, CST6, CSTF1, CSTF2T, CSTF3, CSTF3-DT, CSTPP1, CT45A1, CT45A10, CT62, CTAGE13P, CTB-30L5.1, CTBP1, CTBP1-DT, CTCF, CTCFL, CTDSP1, CTDSP2, CTDSPL, CTDSPL2,
CTNNA1, CTNNA3, CTNNB1, CTNNBL1, CTPS1, CTR9, CTSA, CTSB, CTSF, CTSH, CTSS, CTSV, CTTN, CTU2, CTXN1, CTXN2, CTXN3, CU104787.1, CUEDC1, CUEDC2, CUL1, CUL2, CUL3, CUL4A, CUL4B
